# positive regulation of MDA-5 signaling pathway (GO:1900245)

Organism: Mus musculus
Source: miEAA, GO Annotations indirect mature

microRNAs (6):
mmu-miR-30e-5p, mmu-miR-17-5p, mmu-miR-338-5p, mmu-miR-1264-3p, mmu-miR-223-3p, mmu-miR-451a
